Compound: GSK986310C
Species: Homo sapiens
Database: Probes & Drugs

Targets (12):
- ACOX1 (acyl-CoA oxidase 1): inhibitor; biochemical pActivity 5.87
- AURKB (aurora kinase B): biochemical pActivity 5.7
- ERN2 (endoplasmic reticulum to nucleus signaling 2): inhibitor; biochemical pActivity 5.85
- KCNH2 (potassium voltage-gated channel subfamily H member 2): cellular pActivity 5.2
- MAP3K11 (mitogen-activated protein kinase kinase kinase 11): inhibitor; biochemical pActivity 5.75
- MAP4K2 (mitogen-activated protein kinase kinase kinase kinase 2): inhibitor; biochemical pActivity 5.68
- MAPK1 (mitogen-activated protein kinase 1): cellular pActivity 6.5
- MAPK3 (mitogen-activated protein kinase 3): cellular pActivity 6.5
- PAK4 (p21 (RAC1) activated kinase 4): inhibitor; biochemical pActivity 6.49
- PRKCA (protein kinase C alpha): inhibitor; biochemical pActivity 5.95
- STRADA (STE20 related adaptor alpha): inhibitor; biochemical pActivity 5.67
- SYK (spleen associated tyrosine kinase): inhibitor; biochemical pActivity 7.1
